Relations of Homo sapiens ANKMY2 in curated interaction databases, through Pathway Commons

ANKMY2 interacts with AARS1 (BioGRID) [PMID 22863883]; ACD (IntAct/BioGRID) [PMID 21044950]; ADCY2 (BioGRID) [PMID 33961781]; ADCY3 (IntAct/BioGRID) [PMID 28514442, 33961781]; ADCY6 (IntAct/BioGRID) [PMID 28514442, 33961781]; ADCY8 (BioGRID) [PMID 33961781]; ADCY9 (BioGRID) [PMID 33961781]; AGO3 (IntAct/BioGRID) [PMID 26186194, 28514442, 33961781]; AGO4 (IntAct/BioGRID) [PMID 28514442, 33961781]; ARFGEF2 (BioGRID) [PMID 26344197]; ARIH1 (BioGRID) [PMID 22863883]; CTNNA1 (BioGRID) [PMID 35831314]; CTSC (BioGRID) [PMID 22863883]; DHPS (BioGRID) [PMID 22863883]; DNAAF1 (IntAct/BioGRID) [PMID 27173435]; DTD1 (BioGRID) [PMID 22863883]; DUSP8 (BioGRID) [PMID 27432908]; EPM2A (BioGRID) [PMID 28675297]; FKBP5 (IntAct/BioGRID) [PMID 25036637]; FKBP8 (IntAct/BioGRID) [PMID 27770548, 28514442, 32877691, 33961781]; GADL1 (BioGRID) [PMID 33961781]; GUCY1A1 (IntAct/BioGRID) [PMID 28514442]; GUCY1B1 (IntAct/BioGRID) [PMID 28514442, 33961781]; HNRNPF (BioGRID) [PMID 26344197]; HSF1 (BioGRID) [PMID 22863883].
ANKMY2 interacts with HSP90AA1 (IntAct/BioGRID) [PMID 28514442, 33961781]; HSP90AB1 (IntAct) [PMID 25036637]; HSP90AB3P (IntAct/BioGRID) [PMID 28514442, 33961781]; KANSL3 (IntAct/BioGRID) [PMID 28514442, 33961781]; KARS1 (BioGRID) [PMID 35831314]; KIF5C (BioGRID) [PMID 26344197]; KLHL26 (IntAct/BioGRID) [PMID 28514442, 33961781]; LRSAM1 (BioGRID) [PMID 22863883]; METTL13 (BioGRID) [PMID 26344197]; MTREX (BioGRID) [PMID 26344197]; PARP6 (BioGRID) [PMID 22863883]; PBDC1 (BioGRID) [PMID 26344197]; PLD1 (BioGRID) [PMID 35007762]; PLD2 (BioGRID) [PMID 35007762]; PLD5 (BioGRID) [PMID 35007762]; PLGRKT (IntAct) [PMID 29568061]; PLIN3 (BioGRID) [PMID 22863883]; POT1 (IntAct/BioGRID) [PMID 21044950]; PTGES3 (IntAct/BioGRID) [PMID 28514442, 33961781]; PTRH2 (BioGRID) [PMID 29568061]; RECQL4 (BioGRID) [PMID 29229926]; RPRD1A (BioGRID) [PMID 22863883]; RPS6KB2 (BioGRID) [PMID 25324306]; SNX4 (IntAct/BioGRID) [PMID 28514442, 33961781]; SPSB2 (BioGRID) [PMID 33961781].
ANKMY2 interacts with SPSB4 (BioGRID) [PMID 33961781]; SSB (BioGRID) [PMID 26344197]; STAT5B (BioGRID) [PMID 22863883]; SURF2 (BioGRID) [PMID 22863883]; TINF2 (IntAct/BioGRID) [PMID 21044950]; TRIM67 (BioGRID) [PMID 36215168]; TRPV5 (BioGRID) [PMID 33961781]; TUBB1 (BioGRID) [PMID 33961781]; TXNDC5 (BioGRID) [PMID 35831314]; WDTC1 (BioGRID) [PMID 37689310]; XPO5 (BioGRID) [PMID 35831314].